Systemic Anaplastic Large Cell Lymphoma
Homo sapiens, Harmonizome dataset DisGeNET Gene-Disease Associations

Link: https://www.disgenet.org/browser/0/1/0/C1336548
Set type: disease
Association: gene-disease associations curated from genetic association studies
Measurement: genetic association by data aggregation from genome-wide association and other genetic association studies

Genes (19):
ACVRL1 ALK CD274 CDKN1A CDKN1B CHP1 CIB1 DUSP22 GNLY IGH MYC NAPSA NPM1 RHOV SLC12A9 SLPI SOAT1 TNFRSF8 TP53
